Organism: Macaca mulatta
Source: Gene Ontology annotations
Aspect: biological process
Evidence codes: IEA electronic annotation

Genes annotated directly (3):
- SCN11A (sodium voltage-gated channel alpha subunit 11): involved in, IEA
- SCN1A (sodium voltage-gated channel alpha subunit 1): involved in, IEA
- KCNA1 (potassium voltage-gated channel subfamily A member 1): involved in, IEA

GO term: detection of mechanical stimulus involved in sensory perception of pain
The series of events involved in the perception of pain in which a mechanical stimulus is received and converted into a molecular signal.
Identifier: GO:0050966
Synonyms: perception of pain, detection of mechanical stimulus; perception of pain, sensory detection of mechanical stimulus; perception of pain, sensory transduction of mechanical stimulus; sensory detection of mechanical stimulus during perception of pain; sensory transduction of mechanical stimulus during perception of pain
Parent terms: is a detection of mechanical stimulus involved in sensory perception; part of sensory perception of pain
